# Warburg micro syndrome

Organism: Homo sapiens
Source: Enrichr library Rare Diseases AutoRIF Gene Lists
Set type: genes associated with a disease
Resource: https://amp.pharm.mssm.edu/geneshot/

Genes (36):
- ALDH18A1 (aldehyde dehydrogenase 18 family member A1)
- ATP10A (ATPase phospholipid transporting 10A (putative))
- CA1 (carbonic anhydrase 1)
- CA2 (carbonic anhydrase 2)
- CASK (calcium/calmodulin dependent serine protein kinase)
- CDKL5 (cyclin dependent kinase like 5)
- CHML (CHM like Rab escort protein)
- CHRM3 (cholinergic receptor muscarinic 3)
- CKAP4 (cytoskeleton associated protein 4)
- CREBBP (CREB binding lysine acetyltransferase)
- CRYBB2 (crystallin beta B2)
- CRYBB3 (crystallin beta B3)
- EP300 (EP300 lysine acetyltransferase)
- FOXG1 (forkhead box G1)
- GABRA5 (gamma-aminobutyric acid type A receptor subunit alpha5)
- GABRB3 (gamma-aminobutyric acid type A receptor subunit beta3)
- GREM2 (gremlin 2, DAN family BMP antagonist)
- HERC2 (HECT and RLD domain containing E3 ubiquitin protein ligase 2)
- MBD5 (methyl-CpG binding domain protein 5)
- MECP2 (methyl-CpG binding protein 2)
- MED25 (mediator complex subunit 25)
- OCA2 (OCA2 melanosomal transmembrane protein)
- OPN3 (opsin 3)
- RAB18 (RAB18, member RAS oncogene family)
- RAB1B (RAB1B, member RAS oncogene family)
- RAB2A (RAB2A, member RAS oncogene family)
- RAB3A (RAB3A, member RAS oncogene family)
- RAB3GAP1 (RAB3 GTPase activating protein catalytic subunit 1)
- RAB3GAP2 (RAB3 GTPase activating non-catalytic protein subunit 2)
- RABGAP1 (RAB GTPase activating protein 1)
- RGS7 (regulator of G protein signaling 7)
- SLC9A6 (solute carrier family 9 member A6)
- TBC1D20 (TBC1 domain family member 20)
- TCF4 (transcription factor 4)
- UBE3A (ubiquitin protein ligase E3A)
- ZRANB3 (zinc finger RANBP2-type containing 3)
